# MAPKAPK2

Organism: Homo sapiens
Source: Harmonizome dataset KEA Substrates of Kinases
Set type: kinase
Association: substrate-kinase associations from low-throughput or high-throughput phosphoproteomics data
Measurement: association by data aggregation

mitogen-activated protein kinase-activated protein kinase 2. This gene encodes a member of the Ser/Thr protein kinase family. This kinase is regulated through direct phosphorylation by p38 MAP kinase. In conjunction with p38 MAP kinase, this kinase is known to be involved in many cellular processes including stress and inflammatory responses, nuclear export, gene expression regulation and cell proliferation. Heat shock protein HSP27 was shown to be one of the substrates of this kinase in vivo. Two transcript variants encoding two different isoforms have been found for this gene. [provided by RefSeq, Jul 2008] (NCBI Entrez Gene Database, 9261)

Genes (48):
KRT18, TRIM29, CREB1, BCL2L1, LIMK1, RCSD1, RPS6KA3, RTN4, ADRB2, YWHAZ, TSC2, AATF, MAPKAPK2, ZFP36L1, DDIT3, AGO2, HNRNPA0, BAG2, MYLK, RPS6KA1, HSPB1, MAPK14, ETV1, TH, STAT3,
SRF, LPCAT2, PARN, ESR1, PLK1, ARPC5, HSF1, MDM2, ZFP36, FAS, CRYAB, TP53, PIAS1, CAD, VIM, CDC25C, LSP1, NCOA1, KRT20, ALOX5, EEF2K, CDC25B, AKT1

Link: http://www.ncbi.nlm.nih.gov/gene/9261
